Set: DEDD
Species: Homo sapiens
Database: Harmonizome dataset Pathway Commons Protein-Protein Interactions
Description: death effector domain containing. This gene encodes a protein that contains a death effector domain (DED). DED is a protein-protein interaction domain shared by adaptors, regulators and executors of the programmed cell death pathway. Overexpression of this gene was shown to induce weak apoptosis. Upon stimulation, this protein was found to translocate from cytoplasm to nucleus and colocalize with UBTF, a basal factor required for RNA polymerase I transcription, in the nucleolus. At least three transcript variants encoding the same protein have been found for this gene. [provided by RefSeq, Jul 2008] (NCBI Entrez Gene Database, 9191)
Link: http://www.ncbi.nlm.nih.gov/gene/9191
Set type: interacting protein
Association: protein-protein associations from low-throughput or high-throughput protein-protein interaction data
Measurement: association by data aggregation

Genes (59):
- AASDHPPT (aminoadipate-semialdehyde dehydrogenase-phosphopantetheinyl transferase)
- ABCA9 (ATP binding cassette subfamily A member 9)
- APLP2 (amyloid beta precursor like protein 2)
- APP (amyloid beta precursor protein)
- ARID4A (AT-rich interaction domain 4A)
- ATP6V1E1 (ATPase H+ transporting V1 subunit E1)
- ATXN7L2 (ataxin 7 like 2)
- ATXN7L3 (ataxin 7 like 3)
- ATXN7L3B (ataxin 7 like 3B)
- BATF2 (basic leucine zipper ATF-like transcription factor 2)
- CASP10 (caspase 10)
- CASP3 (caspase 3)
- CASP8 (caspase 8)
- CCDC59 (coiled-coil domain containing 59)
- CCNB1 (cyclin B1)
- CDK1 (cyclin dependent kinase 1)
- CFLAR (CASP8 and FADD like apoptosis regulator)
- CNOT1 (CCR4-NOT transcription complex subunit 1)
- CNOT10 (CCR4-NOT transcription complex subunit 10)
- DEDD2 (death effector domain containing 2)
- ENY2 (ENY2 transcription and export complex 2 subunit)
- FADD (Fas associated via death domain)
- GTF3C1 (general transcription factor IIIC subunit 1)
- GTF3C3 (general transcription factor IIIC subunit 3)
- HNF4A (hepatocyte nuclear factor 4 alpha)
- HOXD4 (homeobox D4)
- KAT2A (lysine acetyltransferase 2A)
- KHK (ketohexokinase)
- KIF7 (kinesin family member 7)
- KLHL23 (kelch like family member 23)
- KRT18 (keratin 18)
- KRT8 (keratin 8)
- LTV1 (LTV1 ribosome biogenesis factor)
- PAM (peptidylglycine alpha-amidating monooxygenase)
- POFUT2 (protein O-fucosyltransferase 2)
- PREPL (prolyl endopeptidase like)
- RANBP3 (RAN binding protein 3)
- RSRC2 (arginine and serine rich coiled-coil 2)
- SERPINI1 (serpin family I member 1)
- SGF29 (SAGA complex associated factor 29)
- SHMT1 (serine hydroxymethyltransferase 1)
- SIRT1 (sirtuin 1)
- SMAD3 (SMAD family member 3)
- SND1 (staphylococcal nuclease and tudor domain containing 1)
- SUPT20H (SPT20 homolog, SAGA complex component)
- SUPT3H (SPT3 homolog, SAGA and STAGA complex component)
- SUPT7L (SPT7 like, STAGA complex subunit gamma)
- TADA1 (transcriptional adaptor 1)
- TADA2B (transcriptional adaptor 2B)
- TADA3 (transcriptional adaptor 3)
- TAF5L (TATA-box binding protein associated factor 5 like)
- TAF6L (TATA-box binding protein associated factor 6 like)
- TAF9 (TATA-box binding protein associated factor 9)
- TCEAL5 (transcription elongation factor A like 5)
- TRRAP (transformation/transcription domain associated protein)
- UBC (ubiquitin C)
- USP22 (ubiquitin specific peptidase 22)
- USP27X (ubiquitin specific peptidase 27 X-linked)
- USP7 (ubiquitin specific peptidase 7)
